Organism: Homo sapiens
Source: Harmonizome dataset Pathway Commons Protein-Protein Interactions
Set type: interacting protein
Association: protein-protein associations from low-throughput or high-throughput protein-protein interaction data
Measurement: association by data aggregation

Genes (507):
STX5, SYNE2, RHOT2, RAP2B, CD2AP, GBF1, CDK11A, AP2A1, RAB35, RAB14, VPS35, SH3KBP1, COPZ1, CLTC, PPP4R3A, RASL11A, DOCK1, RAC1, EHD4, SCAMP3, SEC31A, VAPA, STOML2, VPS33B, CNOT12,
PGAM5, CSNK1A1, MAPK1, DNMBP, IQGAP3, ATP6V1E1, ARHGAP8, CHMP1B, SCARB2, RACGAP1, AGK, DIDO1, GSK3B, ARL1, ARF4, ZWILCH, EXOC5, GOSR1, RANBP17, ACTN4, SNX2, ANXA1, ACTR1A, CLTA, GLYR1,
NRBP1, WASHC2C, MAPRE1, ATG7, SACM1L, SMC1A, DCTN5, FRMPD3, SEPTIN11, NAPG, DUSP3, RAB9A, GRB2, PLEKHG3, ULK3, CHMP1A, DOCK5, ACTR10, MAPK8IP3, NSF, EPB41L2, ERLIN2, VAMP8, ANXA7, CNPY3,
RAB3GAP1, RHOT1, PLA2G4A, SEPTIN14, IQGAP1, RAP1A, CCND1, ATG5, EIF2B4, TP53BP2, KIF4A, AURKA, RABL3, RAB11B, ATP6V1D, PLEKHA7, SYK, TXLNA, PHB2, SCAMP2, DST, RBX1, AP1G1, ERGIC1, SIGMAR1,
IST1, STAT1, DYNLT3, AP1M2, VPS29, RAB17, XPO7, RAB13, HLA-C, AIDA, NUP50, USP9X, CDK4, TAP2, VAPB, GOPC, MCM2, KIF1A, LAMP1, RAB6A, SEL1L, SNX4, CANX, VTA1, PLEKHA5,
STX17, TAF1, RALB, EXOC4, SNX14, TXLNG, STX4, GRIPAP1, DCTN4, WASHC2A, ANXA9, BAZ1B, LGMN, DYNC1H1, PPP1CA, RABAC1, CAPZA2, PLEKHA2, PTPN1, STAM, PLEKHH1, TNFAIP8, PIK3R1, AKT1S1, NRAS,
CNOT1, ERGIC3, PDCD4, PDCD6, GNAI2, COPG1, TEC, VAV2, ATM, CTNNB1, FHL2, RAB23, VIPAS39, MAP2K3, ASAH1, STAT3, PRKAR2A, ANXA11, NCAPG, RAP1GDS1, CISD2, BCCIP, MAPK8, ATP6V0D1, PLEKHF2,
OSBPL10, TBC1D4, AP3D1, MAX, PRAF2, TRAPPC3, PDS5A, ARAP1, RAPGEF4, VPS25, AP2B1, AHNAK, RSF1, STARD10, LGR5, STEAP3, TMED10, LRP10, CDC5L, CHD4, EPS8L3, PKN2, COMMD3, RHEB, SDF4,
HSPA1B, ZFPL1, UCHL3, KIF23, RAB10, CPNE3, COPB1, EPS8, KLC1, RAB21, ADRM1, PITPNB, VPS28, VPS37B, TRAPPC4, STX12, MARK2, EIF2B5, DIAPH1, CASK, RABEP1, STAMBPL1, SEPTIN8, WASHC5, COG3,
PTP4A1, HCFC1, PSEN1, SNF8, SEC23A, RILP, RINT1, EIF2D, SEC61A1, CFL1, CDK1, CCDC50, SCAMP1, FGD4, ATP6V1C1, ZW10, SLC30A9, STAG1, PPP1R9B, RMND1, ATP6V1C2, KIF20B, WASL, RAB8A, SNAP29,
TLN2, ATP6V1G1, NUP85, PPM1A, RHOA, OSBP, ACOT11, DYNC1LI2, STXBP2, XPO4, GNA11, GNAS, STARD5, PHB1, MYH9, PIK3C2B, PLEKHO2, CPNE1, COPE, EIF2B2, KLHL2, EPHA2, CDC42, SLC25A33, KLC2,
ARL2, ECSIT, VASP, ACTR1B, VPS33A, STXBP3, VPS51, PLS1, TAP1, EXOC8, BET1, KLC4, ARL6IP1, GOSR2, ATP6V1B2, CTNND1, RAB5C, NIBAN2, VTI1A, LRCH4, RABL6, RAB5A, KIF2A, PRKDC, MAPK7,
SNAP23, COG4, FLNB, GOLPH3, SEPTIN2, PRKCD, DGKK, SNPH, DCTN2, MAPK3, SCFD2, RAB7A, RACK1, CDK11B, RPS6KA5, MAPKAPK3, MVP, EXOC7, ATP6V0C, BLOC1S6, RRAS2, EXOC3, HOOK1, ZWINT, SEC22B,
GNAI3, SYNJ2BP, PDS5B, VPS4B, MOSPD2, SMC3, OSBPL1A, TJP1, DCTN1, KIFC1, LIN7C, TRRAP, STX16, ANXA4, SEPTIN9, PLEK2, TPX2, LMNB1, MYOF, CAPZA1, RAB33B, SCP2, SEC61B, RANBP1, HGS,
DYNC1I2, SCFD1, TRIM24, CDIPT, RTN3, RIMS1, MAD2L1, BIN1, CHMP2A, SHCBP1, ILKAP, VPS18, STX3, PPP2CA, VAMP3, SHB, SWAP70, TJP2, CHMP5, TRIM28, URGCP, SMAD2, RAB5B, RAB19, MTOR,
WASF2, GNAI1, PBX2, PTK2, GAA, ATXN1, EHD1, ANKRD11, DOCK6, ATP6V1H, MAPK14, ADAM10, CADPS2, GPRC5A, LMO7, RAB18, SPECC1L, ELMO3, SNX1, VAC14, PRKAB1, SPTBN1, BCAP31, PDCD6IP, TLN1,
GOLIM4, BCAP29, SKP1, VPS26A, SNX13, RAB2A, SAR1A, CENPV, PPP1R7, SPTBN2, ABR, STX18, RSU1, NUDC, RAB1A, PRKAG1, ACAP2, CDK5, EXOC6, ASPSCR1, ARF1, SFT2D3, JAK1, CKAP5, DCTN6,
SNX3, KIF5B, GNB1, MYC, TFRC, RIF1, CHP1, PITPNA, XPOT, BAZ1A, ARCN1, MYO7B, PPP5C, CDC42BPB, RANGAP1, EXOC1, LEO1, FNBP1L, ATP6V1A, SGK3, HTT, ANXA5, FLOT1, PPP1CB, CSNK2A2,
NSMCE3, CAB39, UBC, UHRF1, ANXA2, DNM2, EIF2B1, ARL8A, UNC93B1, WASHC4, COPB2, USH1C, ANXA3, EIF2B3, RAB43, RAN, RALA, IQGAP2, GDI2, CALR, VPS4A, IPCEF1, SNX12, BLOC1S5, PLA2G4B,
VAMP7, MAP2K4, DGKQ, SMC4, EPS8L2, CHD3, ANXA6, GIGYF2, SNX5, ZFYVE1, VPS16, EXOC2, VPS36, TAGLN2, USE1, ARHGEF10L, SEPTIN10, ARHGAP35, SMAD4, PLEC, SMC2, ERLIN1, PIN1, TM9SF1, CARMIL1,
PLIN3, SEPTIN7, CNN2, TOM1, USP8, AJUBA, CACYBP

Gene list: DCTN3
dynactin 3 (p22). This gene encodes the smallest subunit of dynactin, a macromolecular complex consisting of 10 subunits ranging in size from 22 to 150 kD. Dynactin binds to both microtubules and cytoplasmic dynein. It is involved in a diverse array of cellular functions, including ER-to-Golgi transport, the centripetal movement of lysosomes and endosomes, spindle formation, cytokinesis, chromosome movement, nuclear positioning, and axonogenesis. This subunit, like most other dynactin subunits, exists only as a part of the dynactin complex. It is primarily an alpha-helical protein with very little coiled coil, and binds directly to the largest subunit (p150) of dynactin. Alternative splicing results in multiple transcript variants. [provided by RefSeq, Jul 2013] (NCBI Entrez Gene Database, 11258)
Link: http://www.ncbi.nlm.nih.gov/gene/11258
